negative regulation of mesenchymal cell apoptotic process involved in nephron morphogenesis
Rattus norvegicus, Gene Ontology annotations

Any process that reduces the occurrence or rate of mesenchymal stem cell death by apoptotic process that contributes to the shaping of the nephron.

Identifier: GO:0072040
Synonyms: negative regulation of mesenchymal stem cell apoptotic process involved in nephron morphogenesis
Parent terms: is a negative regulation of apoptotic process involved in morphogenesis; is a negative regulation of somatic stem cell population maintenance; is a negative regulation of mesenchymal cell apoptotic process
Regulates: negatively regulates mesenchymal stem cell maintenance involved in nephron morphogenesis; negatively regulates mesenchymal cell apoptotic process involved in nephron morphogenesis
Aspect: biological process
Evidence codes: ISO sequence orthology

Genes annotated directly (1):
- Bmp7 (bone morphogenetic protein 7): acts upstream of or within, ISO
